DGAT2L6 (Homo sapiens): relations recorded in curated interaction databases

DGAT2L6 interacts with ABHD4 (IntAct/BioGRID) [PMID 32296183]; ABHD5 (IntAct/BioGRID) [PMID 32296183]; ACSF2 (IntAct/BioGRID) [PMID 32296183]; AQP6 (IntAct/BioGRID) [PMID 32296183]; ARFIP2 (IntAct/BioGRID) [PMID 32296183]; BNIP2 (IntAct/BioGRID) [PMID 32296183]; CIAO2A (IntAct/BioGRID) [PMID 32296183]; DIABLO (IntAct/BioGRID) [PMID 32296183]; ECPAS (IntAct/BioGRID) [PMID 32296183]; FARS2 (IntAct/BioGRID) [PMID 32296183]; FBXL19 (IntAct/BioGRID) [PMID 32296183]; FCER1G (BioGRID) [PMID 32296183]; GAD2 (IntAct/BioGRID) [PMID 32296183]; GPR152 (IntAct/BioGRID) [PMID 32296183]; HSD17B11 (IntAct/BioGRID) [PMID 32296183]; MCEMP1 (IntAct/BioGRID) [PMID 32296183]; MPP1 (IntAct/BioGRID) [PMID 32296183]; MTERF4 (IntAct/BioGRID) [PMID 32296183]; MYG1 (IntAct/BioGRID) [PMID 32296183]; NAPB (IntAct/BioGRID) [PMID 32296183]; NDRG4 (IntAct/BioGRID) [PMID 32296183]; PBX3 (IntAct/BioGRID) [PMID 32296183]; PGRMC2 (IntAct/BioGRID) [PMID 32296183]; PITPNC1 (IntAct/BioGRID) [PMID 32296183]; REEP4 (IntAct/BioGRID) [PMID 32296183].
DGAT2L6 interacts with RNF144A (IntAct/BioGRID) [PMID 32296183]; RNF5 (IntAct/BioGRID) [PMID 32296183]; RUSF1 (IntAct/BioGRID) [PMID 32296183]; SCAND1 (IntAct/BioGRID) [PMID 32296183]; SCN3B (IntAct/BioGRID) [PMID 32296183]; SLC10A1 (IntAct/BioGRID) [PMID 32296183]; SLC10A6 (IntAct/BioGRID) [PMID 32296183]; SMG9 (IntAct/BioGRID) [PMID 32296183]; SNX4 (IntAct/BioGRID) [PMID 32296183]; STAR (IntAct/BioGRID) [PMID 32296183]; THAP4 (IntAct/BioGRID) [PMID 32296183]; TMED8 (IntAct/BioGRID) [PMID 32296183]; TMEM143 (IntAct/BioGRID) [PMID 32296183]; TMEM14B (IntAct/BioGRID) [PMID 32296183]; TMEM255B (IntAct/BioGRID) [PMID 32296183]; TMEM31 (BioGRID) [PMID 32296183]; TMX2 (IntAct/BioGRID) [PMID 32296183]; TTPA (IntAct/BioGRID) [PMID 32296183]; TUFM (IntAct/BioGRID) [PMID 32296183]; WIPI2 (IntAct/BioGRID) [PMID 32296183]; ZC3H11A (BioGRID) [PMID 33961781].